Organism: Homo sapiens
Source: Harmonizome dataset Pathway Commons Protein-Protein Interactions
Set type: interacting protein
Association: protein-protein associations from low-throughput or high-throughput protein-protein interaction data
Measurement: association by data aggregation

Genes (2):
- TERF1 (telomeric repeat binding factor 1)
- TERF2 (telomeric repeat binding factor 2)

Gene set: TBX1
T-box 1. This gene is a member of a phylogenetically conserved family of genes that share a common DNA-binding domain, the T-box. T-box genes encode transcription factors involved in the regulation of developmental processes. This gene product shares 98% amino acid sequence identity with the mouse ortholog. DiGeorge syndrome (DGS)/velocardiofacial syndrome (VCFS), a common congenital disorder characterized by neural-crest-related developmental defects, has been associated with deletions of chromosome 22q11.2, where this gene has been mapped. Studies using mouse models of DiGeorge syndrome suggest a major role for this gene in the molecular etiology of DGS/VCFS. Several alternatively spliced transcript variants encoding different isoforms have been described for this gene. [provided by RefSeq, Jul 2008] (NCBI Entrez Gene Database, 6899)
Link: http://www.ncbi.nlm.nih.gov/gene/6899
